# mucopolysaccharidosis Ih/s

Organism: Rattus norvegicus
Source: Rat Genome Database disease ontology annotations
Evidence codes: ISO sequence orthology

A mucopolysaccharidosis I characterized by an intermediate severity of symptoms including short stature, corneal clouding, joint stiffening, umbilical hernia, dysostosis multiplex, hepatosplenomegaly, and little to no intellectual dysfunction that has material basis in homozygous or compound heterozygous mutation in the IDUA gene on chromosome 4p16.3.

Genes annotated directly (1):
- Idua (alpha-L-iduronidase): ISO from OMIM; ISO from ClinVar PMID:10215409

Identifier: DOID:0111389
Synonyms: MPS1H/S; MPS1-HS; MPSIH/S; mucopolysaccharidosis, MPS-I-H/S; Mucopolysaccharidosis type 1H/S; Mucopolysaccharidosis Type Ih S
Parent terms: is a autosomal recessive disease; is a mucopolysaccharidosis I
